Organism: Homo sapiens
Source: Harmonizome dataset GO Molecular Function Annotations 2023
Set type: molecular function
Association: gene-molecular function associations from curated gene annotations
Measurement: association by literature curation

Genes (14):
CBX4, EGR2, KIAA1586, NSMCE2, PIAS1, PIAS2, PIAS3, PIAS4, RANBP2, TRIM60, ZBED1, ZMIZ1, ZMIZ2, ZNF451

Set: SUMO ligase activity
Catalysis of the transfer of SUMO to a substrate protein via the reaction X-SUMO + S --> X + S-SUMO, where X is either an E2 or E3 enzyme, the X-SUMO linkage is a thioester bond, and the S-SUMO linkage is an isopeptide bond between the C-terminal amino acid of SUMO and the epsilon-amino group of lysine residues in the substrate. (Gene Ontology, GO_0061665)
Link: http://amigo.geneontology.org/amigo/term/GO:0061665
